Organism: Caenorhabditis elegans
Source: Alliance of Genome Resources curated wild-type expression

Genes expressed here (4):
- egl-18 (Putative transcription factor egl-18): (Nematoda Life Stage, in situ reporter) PMID:11532911
- elt-6 (Transcription factor elt-6): (Nematoda Life Stage, in situ reporter) PMID:11532911
- hlh-2 (Helix-loop-helix protein hlh-2): (Nematoda Life Stage, immunohistochemistry) PMID:9187144
- ten-1 (EGF-like domain-containing protein;Teneurin-1;Tox-GHH domain-containing protein): (Nematoda Life Stage, in situ reporter) PMID:15936327

Structure: ABplpppap
embryonic cell
Identifier: WBbt:0006665
Parent terms: is a embryonic cell
